# oxygen sensor activity

Organism: Drosophila melanogaster
Source: Gene Ontology annotations
Aspect: molecular function
Evidence codes: IBA biological aspect of ancestor; IDA direct assay

Binding to and responding, e.g. by conformational change, to changes in the cellular level of oxygen (O2).

Genes annotated directly (1):
- Gyc88E (Guanylyl cyclase at 88E): enables, IDA PMID:18044974; IBA

Identifier: GO:0019826
Parent terms: is a molecular sensor activity
